Organism: Homo sapiens
Source: Rat Genome Database disease ontology annotations
Evidence codes: IAGP association of genotype and phenotype

Genes annotated directly (1):
- CTC1 (CST telomere replication complex component 1): IAGP from ClinVar; IAGP from OMIM; IAGP from ClinVar PMID:16199547; 7 more

Disease: Cerebroretinal Microangiopathy with Calcifications and Cysts 1
Identifier: DOID:9003371
Synonyms: Cerebroretinal microangiopathy with calcifications and cysts 1; CRMCC1; CTC1-RELATED CONDITION; CTC1-RELATED DISORDERS
Parent terms: is a Cerebroretinal Microangiopathy with Calcifications and Cysts
